Organism: Homo sapiens
Source: Enrichr library Rare Diseases GeneRIF Gene Lists
Set type: genes associated with a disease
Resource: https://www.ncbi.nlm.nih.gov/gene/about-generif

Genes (188):
ABCB1, ABCC1, ABCG2, ADGRE5, AGO2, AGTR2, AKT1, ALK, ANKRD2, ANO1, APEX1, ASS1, ATRX, AURKA, AXL, BCL2, BCOR, BIRC5, BMP2, BRCA1, BSG, CA2, CALD1, CAV1, CCKBR,
CCND1, CCND2, CD163, CD1A, CD248, CD44, CD68, CD82, CDH1, CDK4, CDKN2A, CFL2, CLIC1, CSF1, CTNNB1, DAPK1, DDIT3, DICER1, DMD, DMP1, DROSHA, EGFR, ENG, ERBB3, ERCC1,
ESR1, ESR2, FBLIM1, FBLN5, FERMT2, FGF2, FGFR1, FH, FLT1, FLT4, FOSB, FOXM1, FSCN1, FUS, GADD45B, GAP43, GAS6, GATA3, GGT1, GLI1, GPC3, GPER1, GRN, GRPR, H1-5,
HBEGF, HDAC4, HDAC9, HGF, HIF1A, HMGA2, HTRA2, IGF2BP3, ILK, IMP3, ITGA7, KDR, KEAP1, KIT, KITLG, LATS1, LGALS1, LGALS3, MALAT1, MCAM, MDM2, MED12, MEF2A, MET, MIR1-1,
MIR1-2, MIR152, MIR200C, MIR221, MIRLET7A1, MKI67, MLANA, MME, MMP2, MMP9, MTOR, MUC1, MYC, MYL1, MYOCD, NACC1, NAMPT, NAT10, NAV2, NDC80, NES, NFE2L2, NGFR, NPM1, NTS,
OBSCN, PARP1, PAX8, PCA3, PCNA, PDGFRA, PDPN, PGR, PIK3CA, PLAGL1, PLAU, PLD1, PML, PNPLA2, PODXL, PPARG, PPP1R12A, PRUNE2, PSMB9, PTEN, PTGS2, RB1, RBP1, RICTOR, ROR2,
RPRD1B, RPS6, RRM1, S100A11, S100A6, SDHC, SIRT1, SLC29A1, SMARCB1, SNAI2, SP1, SP3, SPRY2, SRC, STAT3, STMN1, TAGLN, THBS1, THRB, TIMP2, TOP2A, TP53, TP63, TPD52, TRIO,
TSPAN31, TYRO3, VCAN, VEGFA, VIM, WT1, XPO1, XRCC2, YWHAE, ZBTB16, ZC3H7B, ZEB1, ZEB2

Gene list: Leiomyosarcoma
